Aicardi-Goutieres syndrome
Homo sapiens, Enrichr library Rare Diseases AutoRIF Gene Lists

Set type: genes associated with a disease
Resource: https://amp.pharm.mssm.edu/geneshot/

Genes (120):
ADA, ADA2, ADAR, ADARB1, ADARB2, AIDA, AIM2, AKT1, AQP4, ARHGAP26, ATF4, ATM, ATP1A3, ATR, BSN, C1QB, C3, CA2, CA3, CCL2, CCL5, CCNA2, CD14, CD19, CD4,
CD86, CDK1, CDK2, CDKN1A, CFD, CGAS, CHEK1, CHIA, COL4A1, CUL4A, CXCL10, CXCL8, CYP1B1, DCAF1, DDC, DEDD, DNASE1, DNASE1L3, DROSHA, DTL, EEF1A1, EXO1, FAS, FOS, FOXP3,
GALE, GCHFR, GFAP, GPI, HBD, HP, IDH1, IFI16, IFI27, IFI44L, IFIH1, IFNAR1, IFNB1, IGLON5, IL3, IRF3, ISG15, ISG20, JAM3, LGI1, LOX, MAF, MARCO, MAVS, MECP2,
MGMT, MRE11, MTOR, MVP, MX1, NIN, NUP62, OCLN, PCDH12, PCNA, PDC, PIP, PTS, RAD51, RBX1, RECQL, REL, RIGI, RMND1, RNASEH1, RNASEH2A, RNASEH2B, RNASEH2C, RNASEL, RNASET2,
RSAD2, SAMHD1, SMS, SRI, STAM, STAT1, STING1, TAT, TBK1, TK2, TLR7, TLR8, TLR9, TNF, TREX1, TREX2, TRIO, UBQLN1, USP18, WRN
